D-xylulose 5-phosphate biosynthetic process
Macaca mulatta, Gene Ontology annotations

The chemical reactions and pathways resulting in the formation of D-xylulose 5-phosphate.

Identifier: GO:1901159
Synonyms: xylulose 5-phosphate anabolism; xylulose 5-phosphate biosynthesis; xylulose 5-phosphate formation; xylulose 5-phosphate synthesis
Parent terms: is a D-xylulose 5-phosphate metabolic process; is a organophosphate biosynthetic process; is a carbohydrate derivative biosynthetic process
Aspect: biological process
Evidence codes: IEA electronic annotation

Genes annotated directly (1):
- TKT (transketolase): involved in, IEA
